Gene list: Blood-classical monocyte
Species: Homo sapiens
Database: Harmonizome dataset Tabula Sapiens Gene-Cell Associations
Description: classical monocyte from blood associated with CL_0000860 (Tabula Sapiens)
Set type: cell type
Association: gene-cell type associations by differential expression of gene across cell types
Measurement: gene expression by RNA-seq

Genes (100):
- IL1R2 (interleukin 1 receptor type 2)
- DPYD (dihydropyrimidine dehydrogenase)
- LTA4H (leukotriene A4 hydrolase)
- MEGF9 (multiple EGF like domains 9)
- FLT3 (fms related receptor tyrosine kinase 3)
- APAF1 (apoptotic peptidase activating factor 1)
- ZDHHC20 (zDHHC palmitoyltransferase 20)
- FES (FES proto-oncogene, tyrosine kinase)
- RASSF2 (Ras association domain family member 2)
- IL17RA (interleukin 17 receptor A)
- IRAK3 (interleukin 1 receptor associated kinase 3)
- NACC2 (NACC family member 2)
- MYO1F (myosin IF)
- AGFG1 (ArfGAP with FG repeats 1)
- TMEM170B (transmembrane protein 170B)
- FRAT1 (FRAT regulator of Wnt signaling pathway 1)
- CSGALNACT2 (chondroitin sulfate N-acetylgalactosaminyltransferase 2)
- SPTLC2 (serine palmitoyltransferase long chain base subunit 2)
- PLXNC1 (plexin C1)
- RIN3 (Ras and Rab interactor 3)
- SYK (spleen associated tyrosine kinase)
- EHBP1L1 (EH domain binding protein 1 like 1)
- NAIP (NLR family apoptosis inhibitory protein)
- PSTPIP1 (proline-serine-threonine phosphatase interacting protein 1)
- CCDC88B (coiled-coil and HOOK domain protein 88B)
- TTC7A (tetratricopeptide repeat domain 7A)
- ARRB2 (arrestin beta 2)
- KLHL8 (kelch like family member 8)
- SHKBP1 (SH3KBP1 binding protein 1)
- SULT1B1 (sulfotransferase family 1B member 1)
- FGR (FGR proto-oncogene, Src family tyrosine kinase)
- PREX1 (phosphatidylinositol-3,4,5-trisphosphate dependent Rac exchange factor 1)
- APOBR (apolipoprotein B receptor)
- TET3 (tet methylcytosine dioxygenase 3)
- ZEB2 (zinc finger E-box binding homeobox 2)
- RNF166 (ring finger protein 166)
- RHOG (ras homolog family member G)
- CSF3R (colony stimulating factor 3 receptor)
- GMIP (GEM interacting protein)
- PLBD1 (phospholipase B domain containing 1)
- PLCB2 (phospholipase C beta 2)
- TBXAS1 (thromboxane A synthase 1)
- ITGAM (integrin subunit alpha M)
- HACD4 (3-hydroxyacyl-CoA dehydratase 4)
- EVI2B (ecotropic viral integration site 2B)
- ATG16L2 (autophagy related 16 like 2)
- AGO4 (argonaute RISC component 4)
- MTMR3 (myotubularin related protein 3)
- PTPRE (protein tyrosine phosphatase receptor type E)
- ZYX (zyxin)
- SLC22A15 (solute carrier family 22 member 15)
- USP15 (ubiquitin specific peptidase 15)
- ADAP1 (ArfGAP with dual PH domains 1)
- SLC12A6 (solute carrier family 12 member 6)
- CD1D (CD1d molecule)
- DMXL2 (Dmx like 2)
- TLR2 (toll like receptor 2)
- PARVG (parvin gamma)
- MAST3 (microtubule associated serine/threonine kinase 3)
- ACTR2 (actin related protein 2)
- AGTPBP1 (ATP/GTP binding carboxypeptidase 1)
- RGS18 (regulator of G protein signaling 18)
- TMEM91 (transmembrane protein 91)
- IRS2 (insulin receptor substrate 2)
- GCA (grancalcin)
- FMNL1 (formin like 1)
- MYO1G (myosin IG)
- PTPRJ (protein tyrosine phosphatase receptor type J)
- MNDA (myeloid cell nuclear differentiation antigen)
- MSL3 (MSL complex subunit 3)
- JAK2 (Janus kinase 2)
- PRAM1 (PML-RARA regulated adaptor molecule 1)
- TCIRG1 (T cell immune regulator 1, ATPase H+ transporting V0 subunit a3)
- ZNF467 (zinc finger protein 467)
- CYB5R4 (cytochrome b5 reductase 4)
- FERMT3 (FERM domain containing kindlin 3)
- ARHGAP30 (Rho GTPase activating protein 30)
- CTSS (cathepsin S)
- WAS (WASP actin nucleation promoting factor)
- PPM1M (protein phosphatase, Mg2+/Mn2+ dependent 1M)
- UNC13D (unc-13 homolog D)
- CCDC159 (coiled-coil domain containing 159)
- HCLS1 (hematopoietic cell-specific Lyn substrate 1)
- CARD9 (caspase recruitment domain family member 9)
- LYST (lysosomal trafficking regulator)
- PPM1F (protein phosphatase, Mg2+/Mn2+ dependent 1F)
- TACC3 (transforming acidic coiled-coil containing protein 3)
- PPP1R18 (protein phosphatase 1 regulatory subunit 18)
- LBR (lamin B receptor)
- CPPED1 (calcineurin like phosphoesterase domain containing 1)
- LYN (LYN proto-oncogene, Src family tyrosine kinase)
- E2F3 (E2F transcription factor 3)
- COTL1 (coactosin like F-actin binding protein 1)
- PHC2 (polyhomeotic homolog 2)
- CASP1 (caspase 1)
- CCR2 (C-C motif chemokine receptor 2)
- AGTRAP (angiotensin II receptor associated protein)
- EFHD2 (EF-hand domain family member D2)
- TET2 (tet methylcytosine dioxygenase 2)
- MOB3A (MOB kinase activator 3A)
